Organism: Schizosaccharomyces pombe
Source: PomBase single-locus phenotype annotations

Genes whose perturbation gives this phenotype (1):
- mti2 (translation initiation factor IF-2Mt): mti2delta (deletion, Western blot assay) PMID:40427588; mti2delta-insertion (partial_amino_acid_deletion, Knockdown, Western blot assay) PMID:40427588

Phenotype: abnormal mitochondrial ribosome assembly
A cell phenotype observed in the vegetative growth phase of the life cycle in which assembly of the mitochondrial ribosomal is abnormal.
Identifier: FYPO:0008434
Parent terms: is a abnormal ribosome biogenesis
